# signaling adaptor activity

Organism: Schizosaccharomyces pombe
Source: Gene Ontology annotations
Aspect: molecular function
Evidence codes: EXP inferred from experiment; IBA biological aspect of ancestor; IDA direct assay; IEA electronic annotation; IGI genetic interaction; IPI physical interaction

The binding activity of a molecule that brings together two or more molecules in a signaling pathway, permitting those molecules to function in a coordinated way. Adaptor molecules themselves do not have catalytic activity.

Genes annotated directly (16):
- byr4 (two-component GAP Byr4): enables, EXP (has input fin1; part of septation initiation signaling) PMID:15132994; IBA
- cdc11 (SIN component scaffold protein cdc11): enables, IBA
- cdc42 (Rho family GTPase Cdc42): enables, EXP (happens during mitotic M phase; has input scd2; occurs in cell division site; part of mitotic division septum assembly) PMID:31719163
- cdr2 (serine/threonine protein kinase Cdr2): enables, EXP (has input wee1) PMID:36574843
- cut12 (protein Cut12): enables, IPI with plo1 (happens during mitotic G2 phase; has input plo1; occurs in mitotic spindle pole body; part of G2/M transition of mitotic cell cycle) PMID:23333317; IPI with dis2 (happens during mitotic G2 phase; has input dis2; occurs in mitotic spindle pole body; part of negative regulation of G2/M transition of mitotic cell cycle) PMID:23333317
- mrc1 (claspin): enables, IGI with cds1 (has input rad26) PMID:15173168
- psk1 (serine/threonine protein kinase S6K family Psk1): enables, EXP (has input atg13) PMID:34499159; EXP (has input psk1) PMID:34499159
- rad4 (BRCT domain protein Rad4): enables, IDA (has input rad9; part of mitotic DNA damage checkpoint signaling) PMID:24074952; IGI with chk1 (has input chk1; part of mitotic G2 DNA damage checkpoint signaling) PMID:24663817
- rad9 (checkpoint clamp complex protein Rad9): enables, IGI with chk1 (has input rad4) PMID:24663817
- rho1 (Rho family GTPase Rho1): enables, IPI with pck2 (has input pck2) PMID:10651902
- sea3 (SEA complex subunit Sea3): enables, IPI with iml1 (has input iml1) PMID:33534698; IBA
- sid4 (SIN component scaffold protein Sid4): enables, EXP (has input cdc11; occurs in mitotic spindle pole body; part of septation initiation signaling) PMID:11676915; EXP (has input plo1; occurs in mitotic spindle pole body; part of positive regulation of septation initiation signaling) PMID:21131906; IPI with dma1 (has input dma1; part of negative regulation of septation initiation signaling) PMID:24055157; EXP (part of negative regulation of septation initiation signaling) PMID:29975113; 1 more
- sog2 (leucine-rich repeat protein Sog2): enables, EXP (part of RAM/MOR signaling) PMID:23649273
- sos7 (protein sos7): enables, IEA
- spc7 (outer kinetochore KNL network protein, KNL-1 family member, blinkin, Spc7): enables, EXP (happens during mitotic metaphase; has input bub1; occurs in outer kinetochore; part of mitotic spindle assembly checkpoint signaling) PMID:22521786; EXP (happens during mitotic metaphase; has input bub3; occurs in outer kinetochore; part of mitotic spindle assembly checkpoint signaling) PMID:22521786; IBA
- spg1 (GTPase Spg1): enables, IDA (happens during mitotic anaphase B; has input cdc7; occurs in new mitotic spindle pole body; part of septation initiation signaling) PMID:9420333; IDA (happens during mitotic metaphase; has input cdc7; occurs in old mitotic spindle pole body; part of septation initiation signaling) PMID:9420333; IDA (happens during mitotic metaphase; has input cdc7; occurs in new mitotic spindle pole body; part of septation initiation signaling) PMID:9420333

Further genes annotated to more specific terms (5):
ahk1 git5 spa2 ste7 tpx1

Identifier: GO:0035591
Synonyms: signaling protein recruiting activity; signalling adaptor activity
Parent terms: is a protein-macromolecule adaptor activity
Child terms with annotated genes: MAP kinase scaffold activity (4); signaling receptor complex adaptor activity (1)
